GO term: snRNA transcription
Species: Caenorhabditis elegans
Database: Gene Ontology annotations
Description: The synthesis of small nuclear RNA (snRNA) from a DNA template.
Identifier: GO:0009301
Parent terms: is a DNA-templated transcription; is a snRNA metabolic process
Child terms with annotated genes: snRNA transcription by RNA polymerase II (9); snRNA transcription by RNA polymerase III (9)
Aspect: biological process
Evidence codes: IBA biological aspect of ancestor

Genes annotated directly (1):
- rpap-2 (Putative RNA polymerase II subunit B1 CTD phosphatase rpap-2): involved in, IBA

Further genes annotated to more specific terms (10):
snpc-3.1 snpc-1.4 rpc-2 snpc-3.2 snpc-1.3 ell-1 snpc-1.2 snpc-3.4 snpc-1.1 snpc-4
